Phenotype: FYPO:0010104
Species: Schizosaccharomyces pombe
Database: PomBase single-locus phenotype annotations
Identifier: FYPO:0010104

Genes whose perturbation gives this phenotype (1):
- rtc3 (SBDS family protein Rtc3): rtc3-E43A,D46A (amino_acid_mutation, Not assayed or wild type, Co-immunoprecipitation experiment) PMID:42129552
